GO term: P-type ion transporter activity
Species: Escherichia coli K-12
Database: Gene Ontology annotations
Description: Enables the transfer of a solute or solutes from one side of a membrane to the other according to the reaction: ATP + H2O = ADP + phosphate, to directly drive the transport of ions across a membrane. The reaction is characterized by the transient formation of a high-energy aspartyl-phosphoryl-enzyme intermediate.
Identifier: GO:0015662
Synonyms: ATPase activity, coupled to transmembrane movement of ions, phosphorylative mechanism; P-type ATPase activity
Parent terms: is a P-type transmembrane transporter activity
Child terms with annotated genes: P-type cadmium transporter activity (1); P-type potassium transmembrane transporter activity (4); P-type magnesium transporter activity (1); P-type zinc transporter activity (1)
Aspect: molecular function
Evidence codes: IDA direct assay; IEA electronic annotation; TAS traceable author statement

Genes annotated directly (5):
- mgtA (Mg(2(+)) importing P-type ATPase): enables, TAS PMID:9693719; IEA
- kdpB (K(+) transporting P-type ATPase subunit KdpB): enables, IEA
- zntA (Zn(2(+))/Cd(2(+))/Pb(2(+)) exporting P-type ATPase): enables, IEA
- copA (Cu(+) exporting P-type ATPase;soluble Cu(+) chaperone): enables, IDA PMID:10639134; IDA PMID:12351646
- CopA(Z): enables, IDA PMID:11167016; IDA PMID:12351646

Further genes annotated to more specific terms (3):
kdpF, kdpA, kdpC
